# Diphenylimidazole

Organism: Homo sapiens
Source: Probes & Drugs

Targets (4):
- MAPT (microtubule associated protein tau): biochemical pActivity 4.6
- PTPN11 (protein tyrosine phosphatase non-receptor type 11): biochemical pActivity 5.0
- KDM4E (lysine demethylase 4E): biochemical pActivity 4.4
- CYP3A4 (cytochrome P450 family 3 subfamily A member 4): biochemical pActivity 4.0
